AT7519
Homo sapiens, DSigDB

Evidence: PubChem bioassay activity

Targets (1):
- YES1 (YES proto-oncogene 1, Src family tyrosine kinase): Potency 17.2906 uM
